Gene list: Tubulin Binding (GO:0015631)
Species: Homo sapiens
Database: Enrichr library GO Molecular Function 2026
Set type: genes annotated to a Gene Ontology molecular function
Resource: http://www.geneontology.org/

Genes (332):
DYRK1A, TPPP2, VAPA, KIF19, APPL1, KIF14, KIF20B, MAP10, KIF21A, CAPN6, KIF17, TERF1, CCDC69, SKA1, FNTA, RMDN2, TOGARAM1, MAP7D3, KIF7, DYNC1I1, CGN, GTSE1, DIXDC1, KIF26B, BCL2L11,
SPIRE1, MX2, EML3, TUBGCP6, IFT81, NEDD1, TRAPPC14, WDR90, S100A9, KIF3B, DAG1, HOOK1, MAST1, NEFL, AGBL4, FYN, BRCA2, EMD, VAPB, DNM2, KIF5A, PRC1, NUMA1, GAS2L3, KIF3C,
FAM161A, KIF22, CLASP2, EML5, B4GALT1, PEX14, CEP44, KATNA1, PLK1, CAMSAP1, GIT1, KATNIP, KIF27, MID2, CCDC88B, KIF16B, BLOC1S2, KIF18B, MAPRE3, CEP295, CCDC170, SAXO2, BIRC5, RAB11A, MTUS1,
LRRK2, HTT, CFAP144, CFAP100, TTLL2, NDRG1, FGF13, TTLL6, RAD51D, ABRAXAS2, KATNB1, EML2, DCTN1, NDEL1, RABGAP1, WASHC1, DST, STARD9, STMN4, MAP1S, NUF2, KIF23, HOOK2, RPS3, TBCD,
DNAL1, MAP1LC3B, SKA2, IRAG2, FHDC1, DNM3, FSD1, SSNA1, S100A8, SVBP, DLEC1, CCDC88A, LUZP1, DRG1, FMN1, TAOK1, POLB, GOLGA2, CCP110, PSRC1, STMND1, HDGFL3, UNC5C, REEP1, PACRG,
DLGAP5, REEP4, DNAI7, EZR, FTCD, GAS2L1, TTLL4, CIMAP3, DNM1, SBDS, KIF2A, KIF21B, CLASP1, INO80, AGBL3, MAP9, MAP6D1, KIF13B, SETD2, NAV3, ARL3, SPATA4, STMN3, VASH2, IFT74,
PRKN, WHAMM, CFAP157, CLIP2, KIF2B, KIF1A, CEP57L1, KIF1C, SAXO1, FAM110C, MAP1A, CLIP1, GABARAPL2, TRPV4, TPGS1, CCDC88C, SAXO6, TPPP, EFHC1, NLRP5, OFD1, TUBGCP4, RP1, RITA1, FMN2,
DNM1L, B9D2, KIF18A, BCCIP, STMN1, TPR, TBCA, EML4, TTLL1, SGIP1, TUBGCP3, HAUS8, CHP1, ENKD1, HOOK3, TBCEL, SUN2, NDE1, KIF12, KIF5B, KIF20A, RACGAP1, NEFM, CETN3, TBCE,
SPAST, RCC2, MAP4K4, PRUNE1, PDCD5, KIFC3, HDGF, STMN2, OPA1, CCSER2, GABARAP, NCALD, NEFH, RAB11FIP5, CRIPT, BBS4, SACK1D, ARL8B, MAP2, RAE1, PADI6, SPEF1, REEP2, MAP6, MAST2,
ARL4C, GABARAPL1, CLIP3, AGBL2, TPPP3, RMDN3, PAK1, DIP2B, ARHGEF7, AGBL1, LRPPRC, MTUS2, ATF5, SPACA9, APC, MARK4, GJA1, MAPRE2, ABRAXAS1, PHF6, SPAG5, SMC3, CCSAP, MACO1, SKA3,
KNL1, KIF13A, GAPDH, UXT, TRIM36, JMY, KIFC1, GJB6, KIF3A, VBP1, RGS14, NUSAP1, EML1, KIF2C, PRNP, TTLL9, HAUS6, MX1, CDK5R1, KIFC2, MAP1LC3A, AGBL5, FMR1, ARHGEF2, ALDOA,
DCX, HDAC6, GAS2L2, CKAP5, CDK5, APC2, CCT5, MAP1LC3B2, RMDN1, CEP135, CCDC61, SPIRE2, MAP4, KIF9, PPP1R42, AGTPBP1, KIF6, TUBGCP5, EML6, REEP3, CPAP, BRCA1, BCAS3, NDC80, TOGARAM2,
BEX4, CCDC181, NME8, ARL8A, CEP57, KIF5C, SNCA, WASL, TTLL5, TTLL7, CCDC66, DCDC1, CENPE, MAP1B, TTLL11, BRSK1, KIF1B, KRIT1, ZNF207, PAFAH1B1, KIF15, MAPT, SPC24, MID1, KIF26A,
TUBGCP2, TTLL13, MTCL1, KIF25, CDK5RAP2, DDX3X, MAP7D2
